Organism: Homo sapiens
Source: Harmonizome dataset Sanger Dependency Map Cancer Cell Line Proteomics
Set type: cell line
Association: gene-cell line associations by differential expression of genes across cell lines
Measurement: protein expression by mass spectrometry

Higher abundance (99):
- ABCF1 (ATP binding cassette subfamily F member 1)
- ADH7 (alcohol dehydrogenase 7 (class IV), mu or sigma polypeptide)
- AKR1D1 (aldo-keto reductase family 1 member D1)
- ALDH3A1 (aldehyde dehydrogenase 3 family member A1)
- ALDH6A1 (aldehyde dehydrogenase 6 family member A1)
- AMOT (angiomotin)
- APOL4 (apolipoprotein L4)
- ATP2B2 (ATPase plasma membrane Ca2+ transporting 2)
- ATP7A (ATPase copper transporting alpha)
- BLM (BLM RecQ like helicase)
- BRINP1 (BMP/retinoic acid inducible neural specific 1)
- CANT1 (calcium activated nucleotidase 1)
- CASP8 (caspase 8)
- CBR1 (carbonyl reductase 1)
- CHCHD6 (coiled-coil-helix-coiled-coil-helix domain containing 6)
- CLDN12 (claudin 12)
- COMMD4 (COMM domain containing 4)
- CPD (carboxypeptidase D)
- CSNK1E (casein kinase 1 epsilon)
- CWC15 (CWC15 spliceosome associated protein)
- CXCL11 (C-X-C motif chemokine ligand 11)
- CYB5A (cytochrome b5 type A)
- CYP1A1 (cytochrome P450 family 1 subfamily A member 1)
- DHX16 (DEAH-box helicase 16)
- DNAH11 (dynein axonemal heavy chain 11)
- DSC2 (desmocollin 2)
- DSC3 (desmocollin 3)
- DSG2 (desmoglein 2)
- ERCC6 (ERCC excision repair 6, chromatin remodeling factor)
- FADD (Fas associated via death domain)
- FBXL20 (F-box and leucine rich repeat protein 20)
- GCLC (glutamate-cysteine ligase catalytic subunit)
- GNL1 (G protein nucleolar 1)
- GPN1 (GPN-loop GTPase 1)
- GSTM3 (glutathione S-transferase mu 3)
- GTF3C5 (general transcription factor IIIC subunit 5)
- HLA-E (major histocompatibility complex, class I, E)
- HMOX1 (heme oxygenase 1)
- HSD17B11 (hydroxysteroid 17-beta dehydrogenase 11)
- HSD17B8 (hydroxysteroid 17-beta dehydrogenase 8)
- HTRA2 (HtrA serine peptidase 2)
- IRF9 (interferon regulatory factor 9)
- JADE2 (jade family PHD finger 2)
- KHNYN (KH and NYN domain containing)
- KRT13 (keratin 13)
- KRT15 (keratin 15)
- KRT17 (keratin 17)
- KRT4 (keratin 4)
- KRT5 (keratin 5)
- KTN1 (kinectin 1)
- LCLAT1 (lysocardiolipin acyltransferase 1)
- LGALS8 (galectin 8)
- LOC105377329 (uncharacterized LOC105377329)
- LSR (lipolysis stimulated lipoprotein receptor)
- MDP1 (magnesium dependent phosphatase 1)
- MMS19 (MMS19 cytosolic iron-sulfur assembly component)
- MRPL11 (mitochondrial ribosomal protein L11)
- MRPL46 (mitochondrial ribosomal protein L46)
- MRPL54 (mitochondrial ribosomal protein L54)
- MRPS6 (mitochondrial ribosomal protein S6)
- MSK32
- NAPRT (nicotinate phosphoribosyltransferase)
- NCOR1 (nuclear receptor corepressor 1)
- NEMF (nuclear export mediator factor)
- PKP1 (plakophilin 1)
- PNKP (polynucleotide kinase 3'-phosphatase)
- POFUT2 (protein O-fucosyltransferase 2)
- PPFIA1 (PPFI scaffold protein A1)
- RAB21 (RAB21, member RAS oncogene family)
- RACGAP1 (Rac GTPase activating protein 1)
- RBM15 (RNA binding motif protein 15)
- RBM25 (RNA binding motif protein 25)
- RBM27 (RNA binding motif protein 27)
- RBM42 (RNA binding motif protein 42)
- RCN2 (reticulocalbin 2)
- RPUSD2 (RNA pseudouridine synthase domain containing 2)
- RUFY3 (RUN and FYVE domain containing 3)
- SARS2 (seryl-tRNA synthetase 2, mitochondrial)
- SIX4 (SIX homeobox 4)
- SLC30A9 (solute carrier family 30 member 9)
- SLN (sarcolipin)
- SMARCE1 (SWI/SNF related BAF chromatin remodeling complex subunit E1)
- SMG8 (SMG8 nonsense mediated mRNA decay factor)
- SNRNP70 (small nuclear ribonucleoprotein U1 subunit 70)
- SNRPA (small nuclear ribonucleoprotein polypeptide A)
- SRXN1 (sulfiredoxin 1)
- SUMF2 (sulfatase modifying factor 2)
- SYNE2 (spectrin repeat containing nuclear envelope protein 2)
- SYTL2 (synaptotagmin like 2)
- TMEM209 (transmembrane protein 209)
- TMX1 (thioredoxin related transmembrane protein 1)
- TOX4 (TOX high mobility group box family member 4)
- TRIAP1 (TP53 regulated inhibitor of apoptosis 1)
- TYK2 (tyrosine kinase 2)
- VPS13C (vacuolar protein sorting 13 homolog C)
- VWA5A (von Willebrand factor A domain containing 5A)
- WSCD1 (WSC domain sialate O sulfotransferase 1)
- YLPM1 (YLP motif containing 1)
- ZC3H14 (zinc finger CCCH-type containing 14)

Lower abundance (100):
NCBP1, TFAP2C, TEX2, EPN2, AKAP12, CEP104, CHID1, VPS33A, PPP6C, STBD1, STK11IP, PVALB, DNAH8, MED17, HELLS, LTV1, LOC105376559, DDX41, PPP2CB, SFXN3, GSE1, PPP1CC, PNMA1, ABCF3, BRD1,
ATP6V0A2, WAS, TRIOBP, PTER, ECHDC1, CAPZA2, SERPINA10, DNAAF10, LNPEP, GTPBP3, FIS1, ACYP1, CTH, EXOSC1, TOLLIP, VPS28, AKAP17A, HS1BP3, FUNDC2, EIF2B2, POLA1, ZFP91, CHD7, UBQLN2, PCNT,
KNOP1, SDHAF2, EDEM3, SH3KBP1, HACL1, HERC4, FCGR2B, TLE4, TJAP1, ISCA1, ANAPC5, SZRD1, ABCB10, TRAJ9, PTPRC, CAPNS2, CBX5, ARHGEF16, AACS, MAPRE2, PCSK6, TYSND1, CWC22, TSLIG1, HOXD3,
RBBP6, RAB27B, PELO, EXOSC8, AHNAK2, KCTD1, ATG16L1, HMG20B, PBK, ACTA1, LCOR, RBM15B, TMEM33, ATP6V1D, TMA16, THUMPD3, RAD51AP1, GSPT2, SACM1L, POLR1E, FABP5, APIP, TOMM7, GUK1, ISYNA1

Set: TE-6
cell line derived from Esophageal Squamous Cell Carcinoma Tumour (Cell Model Passports, SIDM00328)
Link: https://cellmodelpassports.sanger.ac.uk/passports/SIDM00328
